Gene list: aldh1a2
Organism: Homo sapiens
Source: Harmonizome dataset GeneRIF Biological Term Annotations
Set type: biological term
Association: gene-biological term associations from literature-supported statements describing functions of genes
Measurement: association by literature curation
aldehyde dehydrogenase 1 family, member A2. This protein belongs to the aldehyde dehydrogenase family of proteins. The product of this gene is an enzyme that catalyzes the synthesis of retinoic acid (RA) from retinaldehyde. Retinoic acid, the active derivative of vitamin A (retinol), is a hormonal signaling molecule that functions in developing and adult tissues. The studies of a similar mouse gene suggest that this enzyme and the cytochrome CYP26A1, concurrently establish local embryonic retinoic acid levels which facilitate posterior organ development and prevent spina bifida. Four transcript variants encoding distinct isoforms have been identified for this gene. [provided by RefSeq, May 2011] (NCBI Entrez Gene Database, 8854)

Genes (3):
- ALDH1A1 (aldehyde dehydrogenase 1 family member A1)
- ALDH1A2 (aldehyde dehydrogenase 1 family member A2)
- ALDH1A3 (aldehyde dehydrogenase 1 family member A3)
